Organism: Homo sapiens
Source: DisGeNET, all sources
Class: Neoplastic Process

Score 0.1 to 0.3 (1):
- BRAF (B-Raf proto-oncogene, serine/threonine kinase)

Score below 0.1, mostly text-mined (23):
AKT1 CDKN2A IDH1 CDK16 PRKACG TERT MAP3K14 TLK1 CILK1 PBK CDK15 LOC110806263 EGFR EZH2 H3-3A H3-3B IDH2 LSAMP MAP2K7 SMARCB1 TP53 TENM1 TENM3

Disease: Epithelioid glioblastoma
UMLS: C4289580
